# positive regulation of neuronal action potential

Organism: Sus scrofa
Source: Gene Ontology annotations
Aspect: biological process
Evidence codes: IEA electronic annotation

Any process that activates or increases the frequency, rate or extent of neuronal action potential.

Genes annotated directly (1):
- GBA1 (glucosylceramidase beta 1): involved in, IEA

Identifier: GO:1904457
Synonyms: up regulation of neuronal action potential; up-regulation of neuronal action potential; upregulation of neuronal action potential
Parent terms: is a positive regulation of action potential; is a positive regulation of transmission of nerve impulse; is a regulation of neuronal action potential
Regulates: positively regulates neuronal action potential
